GO term: anterior neural tube closure
Species: Macaca mulatta
Database: Gene Ontology annotations
Description: The step in the formation of the neural tube, where the paired anterior neural folds are brought together and fuse at the dorsal midline.
Identifier: GO:0061713
Parent terms: is a tube closure; part of neural tube closure
Aspect: biological process
Evidence codes: IEA electronic annotation

Genes annotated directly (1):
- FOLR1 (folate receptor alpha): involved in, IEA
